# CG7483 (uncharacterized protein)

Organism: Drosophila melanogaster
Source: TransmiR v3, ChIP-seq

Level 1: binding at a predicted promoter (9):
- dme-mir-4918
- dme-mir-1001
- dme-bantam
- dme-mir-10404
- dme-mir-2283
- dme-mir-4949
- dme-mir-4962
- dme-mir-1013
- dme-mir-967
